Organism: Homo sapiens
Source: Enrichr library lncHUB lncRNA Co-Expression
Set type: genes whose expression correlates most with the named gene across public RNA-seq samples
Resource: https://amp.pharm.mssm.edu/lnchub/

Genes (100):
- ACVR2B (activin A receptor type 2B)
- ADSL (adenylosuccinate lyase)
- BACH1 (BTB domain and CNC homolog 1)
- BOLL (boule RNA binding protein)
- CATSPERT (catsper channel auxiliary subunit tau)
- CCN5 (cellular communication network factor 5)
- CENPA (centromere protein A)
- CIP2A (cellular inhibitor of PP2A)
- COA7 (cytochrome c oxidase assembly factor 7)
- COX7B2 (cytochrome c oxidase subunit 7B2)
- CSAG1 (chondrosarcoma associated gene 1)
- CSAG2 (CSAG family member 2)
- CSAG3 (CSAG family member 3)
- CTAG1A (cancer/testis antigen 1A)
- CTAG1B (cancer/testis antigen 1B)
- CTAG2 (cancer/testis antigen 2)
- DCAF8L2 (DDB1 and CUL4 associated factor 8 like 2)
- DNAJB7 (DnaJ heat shock protein family (Hsp40) member B7)
- EIF3B (eukaryotic translation initiation factor 3 subunit B)
- ERCC6L (ERCC excision repair 6 like DNA helicase)
- FGD1 (FYVE, RhoGEF and PH domain containing 1)
- FSCN1 (fascin actin-bundling protein 1)
- GALNTL5 (polypeptide N-acetylgalactosaminyltransferase like 5)
- GCNT7 (glucosaminyl (N-acetyl) transferase family member 7)
- GTSF1 (gametocyte specific factor 1)
- HIC2 (HIC ZBTB transcriptional repressor 2)
- HYCC1 (hyccin PI4KA lipid kinase complex subunit 1)
- IGF2BP1 (insulin like growth factor 2 mRNA binding protein 1)
- IGF2BP2 (insulin like growth factor 2 mRNA binding protein 2)
- KTI12 (KTI12 chromatin associated homolog)
- LDHAL6B (lactate dehydrogenase A like 6B)
- LIN28B (lin-28 RNA binding posttranscriptional regulator B)
- MAGEA1 (MAGE family member A1)
- MAGEA10 (MAGE family member A10)
- MAGEA12 (MAGE family member A12)
- MAGEA2 (MAGE family member A2)
- MAGEA2B (MAGE family member A2B)
- MAGEA3 (MAGE family member A3)
- MAGEA6 (MAGE family member A6)
- MAGEB1 (MAGE family member B1)
- MAGEB2 (MAGE family member B2)
- MAGEB6 (MAGE family member B6)
- MAGEC1 (MAGE family member C1)
- MAGEC2 (MAGE family member C2)
- MMP13 (matrix metallopeptidase 13)
- MMP2 (matrix metallopeptidase 2)
- MS4A13 (membrane spanning 4-domains A13)
- MSANTD3 (Myb/SANT DNA binding domain containing 3)
- MYBL2 (MYB proto-oncogene like 2)
- NAA11 (N-alpha-acetyltransferase 11, NatA catalytic subunit)
- NR6A1 (nuclear receptor subfamily 6 group A member 1)
- OR10D3 (olfactory receptor family 10 subfamily D member 3)
- OR13H1 (olfactory receptor family 13 subfamily H member 1)
- OR8A1 (olfactory receptor family 8 subfamily A member 1)
- OR8D2 (olfactory receptor family 8 subfamily D member 2)
- OR8G1 (olfactory receptor family 8 subfamily G member 1)
- P3H1 (prolyl 3-hydroxylase 1)
- PAGE2 (PAGE family member 2)
- PAGE2B (PAGE family member 2B)
- PAGE5 (PAGE family member 5)
- PASD1 (PAS domain containing repressor 1)
- PHTF2 (putative homeodomain transcription factor 2)
- PLEKHA8 (pleckstrin homology domain containing A8)
- POLR2D (RNA polymerase II subunit D)
- POLR3D (RNA polymerase III subunit D)
- PPP4R3C (protein phosphatase 4 regulatory subunit 3C)
- RBMS1 (RNA binding motif single stranded interacting protein 1)
- RFPL4B (ret finger protein like 4B)
- RNF17 (ring finger protein 17)
- RNF2 (ring finger protein 2)
- SALL4 (spalt like transcription factor 4)
- SENP5 (SUMO specific peptidase 5)
- SERPINH1 (serpin family H member 1)
- SNAI2 (snail family transcriptional repressor 2)
- SSX2 (SSX family member 2)
- SSX2B (SSX family member 2B)
- TAF13 (TATA-box binding protein associated factor 13)
- TET1 (tet methylcytosine dioxygenase 1)
- TEX13C (TEX13 family member C)
- TGIF2LX (TGFB induced factor homeobox 2 like X-linked)
- THOC5 (THO complex subunit 5)
- TPTE (transmembrane phosphatase with tensin homology)
- TRAM2 (translocation associated membrane protein 2)
- TSPY1 (testis specific protein Y-linked 1)
- TSPY2 (testis specific protein Y-linked 2)
- TSPY3 (testis specific protein Y-linked 3)
- TSPY4 (testis specific protein Y-linked 4)
- TSPY9 (testis specific protein Y-linked 9)
- TUBA3C (tubulin alpha 3c)
- TXNDC8 (thioredoxin domain containing 8)
- WDCP (WD repeat and coiled coil containing)
- WDHD1 (WD repeat and HMG-box DNA binding protein 1)
- WDR46 (WD repeat domain 46)
- ZNF124 (zinc finger protein 124)
- ZNF200 (zinc finger protein 200)
- ZNF492 (zinc finger protein 492)
- ZNF560 (zinc finger protein 560)
- ZNF595 (zinc finger protein 595)
- ZNF716 (zinc finger protein 716)
- ZNF98 (zinc finger protein 98)

Gene list: LINC01524
